# BIOCARTA_HES_PATHWAY

Organism: Mus musculus
Source: MSigDB 2026.2.Mm, BioCarta pathways

Segmentation Clock

Members (12):
- Hey2 (hairy/enhancer-of-split related with YRPW motif 2)
- Dll1 (delta like canonical Notch ligand 1)
- Dvl1 (dishevelled segment polarity protein 1)
- Fzd1 (frizzled class receptor 1)
- Gsk3b (glycogen synthase kinase 3 beta)
- Notch1 (notch 1)
- Rbpj (recombination signal binding protein for immunoglobulin kappa J region)
- Wnt1 (WNT family member 1)
- Hes1 (hes family bHLH transcription factor 1)
- Notch2 (notch 2)
- Hnf1a (HNF1 homeobox A)
- Hes7 (hes family bHLH transcription factor 7)
